Disease: neonatal lethal pontocerebellar hypoplasia, hypotonia, and respiratory insufficiency syndrome
Species: Danio rerio
Database: Alliance of Genome Resources disease annotations
Description: A syndrome that is characterized in infants showing respiratory insufficiency and almost no spontaneous movement at birth, usually requiring mechanical ventilation and admission to the neonatal intensive care unit and that has material basis in compound heterozygous mutation in the ATAD3A gene on chromosome 1p36.33.
Identifier: DOID:0081396
Synonyms: PHRINL; PHRINL syndrome
Parent terms: is a autosomal recessive disease; is a pontocerebellar hypoplasia; is a respiratory failure; is a syndrome; is a Muscle Hypotonia
Evidence codes: IEA electronic annotation

Associated genes (1):
- atad3 (ATPase family AAA domain containing 3): implicated via orthology, IEA based on ATAD3A (Hsa)
